Organism: Homo sapiens
Source: Gene Ontology annotations
Aspect: molecular function
Evidence codes: IDA direct assay; IEA electronic annotation

Genes annotated directly (1):
- CX3CR1: enables, IDA PMID:12055230; IDA PMID:9782118; IEA

GO term: C-X3-C chemokine receptor activity
Combining with a C-X3-C chemokine and transmitting the signal from one side of the membrane to the other to initiate a change in cell activity. A C-X3-C chemokine has three amino acids between the first two cysteines of the characteristic four-cysteine motif.
Identifier: GO:0016495
Parent terms: is a chemokine receptor activity
